PMC6995218-12864 2020 6525 MOESM5 ESM.xlsx-FA Beta-Oxidation 12 AR-DEGs-Symbol AR
Homo sapiens, Enrichr library Rummagene transcription factors

Study: PMC6995218
Set type: gene sets mined from supplementary tables of open-access papers
Resource: https://rummagene.com/

Genes (12):
ACAA1, ACAA2, ACSBG2, ACSL1, AUH, ECHS1, ECI2, EHHADH, HADHB, IVD, SCP2, SLC27A1
